Organism: Mus musculus
Source: singleCellBase
Tissue: Skin

Markers, PMID 32094197 (11):
- Coxfa4l2 (cytochrome c oxidase associated subunit FA4L2)
- Gata3 (GATA binding protein 3)
- Ifngr1 (interferon gamma receptor 1)
- Il1r2 (interleukin 1 receptor, type II)
- Il33 (interleukin 33)
- Il6ra (interleukin 6 receptor, alpha)
- Klf5 (Kruppel-like transcription factor 5)
- Ly6a (lymphocyte antigen 6 family member A)
- Pou3f1 (POU domain, class 3, transcription factor 1)
- Serpinb2 (serine (or cysteine) peptidase inhibitor, clade B, member 2)
- Tfap2c (transcription factor AP-2, gamma)

Cell type: Epidermal cells, Skin
Papers: The aging skin microenvironment dictates stem cell behavior
